absent atrioventricular cushions
Mus musculus (genes given as human orthologs), Harmonizome dataset MPO Gene-Phenotype Associations

absence of the mounds of embryonic connective tissue that bulge into the fetal atrioventricular canal (Mammalian Phenotype Ontology, MP_0000298)

Link: http://www.informatics.jax.org/searches/Phat.cgi?id=MP:0000298
Set type: phenotype
Association: gene-phenotype associations from phenotyping studies of knockout mice
Measurement: association by various assays depending on phenotype

Genes (14):
- ALDH1A2 (aldehyde dehydrogenase 1 family member A2)
- MAP2K5 (mitogen-activated protein kinase kinase 5)
- BMP10 (bone morphogenetic protein 10)
- ELP1 (elongator acetyltransferase complex subunit 1)
- NKX2-5 (NK2 homeobox 5)
- PTPRJ (protein tyrosine phosphatase receptor type J)
- TBX5 (T-box transcription factor 5)
- GJC1 (gap junction protein gamma 1)
- VCAN (versican)
- VCL (vinculin)
- HAS2 (hyaluronan synthase 2)
- TNNT2 (troponin T2, cardiac type)
- ACVRL1 (activin A receptor like type 1)
- SLC8A1 (solute carrier family 8 member A1)
